Compound: PD168970
Species: Homo sapiens
Database: Probes & Drugs

Targets (4):
- FGFR1 (fibroblast growth factor receptor 1): biochemical pActivity 6.28
- FGFR2 (fibroblast growth factor receptor 2): biochemical pActivity 7.57
- FGFR3 (fibroblast growth factor receptor 3): biochemical pActivity 6.68
- FGFR4 (fibroblast growth factor receptor 4): covalent; biochemical pActivity 8.17
